Gene list: MDA-MB-330
Species: Homo sapiens
Database: Harmonizome dataset Sanger Dependency Map Cancer Cell Line Proteomics
Description: cell line derived from Breast Carcinoma Metastasis (Cell Model Passports, SIDM00631)
Link: https://cellmodelpassports.sanger.ac.uk/passports/SIDM00631
Set type: cell line
Association: gene-cell line associations by differential expression of genes across cell lines
Measurement: protein expression by mass spectrometry

Higher abundance (100):
- GNAQ (G protein subunit alpha q)
- TSTD1 (thiosulfate sulfurtransferase like domain containing 1)
- HNRNPAB (heterogeneous nuclear ribonucleoprotein A/B)
- DECR2 (2,4-dienoyl-CoA reductase 2)
- CANX (calnexin)
- CWC25 (CWC25 spliceosome associated protein)
- NR2C2 (nuclear receptor subfamily 2 group C member 2)
- ERLIN2 (ER lipid raft associated 2)
- MMS19 (MMS19 cytosolic iron-sulfur assembly component)
- POLD1 (DNA polymerase delta 1, catalytic subunit)
- AHSG (alpha 2-HS glycoprotein)
- MUC5B (mucin 5B, oligomeric mucus/gel-forming)
- ADA (adenosine deaminase)
- DHRS7 (dehydrogenase/reductase 7)
- SDF2 (stromal cell derived factor 2)
- SYNGR2 (synaptogyrin 2)
- MIEN1 (migration and invasion enhancer 1)
- LASP1 (LIM and SH3 protein 1)
- AP2A2 (adaptor related protein complex 2 subunit alpha 2)
- ACOX1 (acyl-CoA oxidase 1)
- ETFDH (electron transfer flavoprotein dehydrogenase)
- FBXL20 (F-box and leucine rich repeat protein 20)
- VTCN1 (V-set domain containing T cell activation inhibitor 1)
- CTHRC1 (collagen triple helix repeat containing 1)
- FLOT1 (flotillin 1)
- AGR3 (anterior gradient 3, protein disulphide isomerase family member)
- STX16 (syntaxin 16)
- HINT2 (histidine triad nucleotide binding protein 2)
- HMGCL (3-hydroxy-3-methylglutaryl-CoA lyase)
- SEC13 (SEC13 homolog, nuclear pore and COPII component)
- EHHADH (enoyl-CoA hydratase and 3-hydroxyacyl CoA dehydrogenase)
- FBXO22 (F-box protein 22)
- TMED3 (transmembrane p24 trafficking protein 3)
- ERBB2 (erb-b2 receptor tyrosine kinase 2)
- NUCB2 (nucleobindin 2)
- BEX4 (brain expressed X-linked 4)
- HID1 (HID1 domain containing)
- PPFIA1 (PPFI scaffold protein A1)
- GOLGA2 (golgin A2)
- ALB (albumin)
- SUGP1 (SURP and G-patch domain containing 1)
- STIM1 (stromal interaction molecule 1)
- NRAS (NRAS proto-oncogene, GTPase)
- MECP2 (methyl-CpG binding protein 2)
- TRIM33 (tripartite motif containing 33)
- ERGIC1 (endoplasmic reticulum-golgi intermediate compartment 1)
- FLOT2 (flotillin 2)
- DHTKD1 (dehydrogenase E1 and transketolase domain containing 1)
- PPT1 (palmitoyl-protein thioesterase 1)
- SLC23A3 (solute carrier family 23 member 3)
- RABAC1 (Rab acceptor 1)
- UGDH (UDP-glucose 6-dehydrogenase)
- DNAJB11 (DnaJ heat shock protein family (Hsp40) member B11)
- PPDPF (pancreatic progenitor cell differentiation and proliferation factor)
- TMEM192 (transmembrane protein 192)
- SCARB2 (scavenger receptor class B member 2)
- FAM177A1 (family with sequence similarity 177 member A1)
- CANT1 (calcium activated nucleotidase 1)
- CCSER2 (coiled-coil serine rich protein 2)
- RHOT1 (ras homolog family member T1)
- TRIQK (triple QxxK/R motif containing)
- AGR2 (anterior gradient 2, protein disulphide isomerase family member)
- TEX264 (testis expressed 264, ER-phagy receptor)
- CISD3 (CDGSH iron sulfur domain 3)
- BCAP31 (B cell receptor associated protein 31)
- INPP4B (inositol polyphosphate-4-phosphatase type II B)
- PRADC1 (protease associated domain containing 1)
- DSG2 (desmoglein 2)
- KEAP1 (kelch like ECH associated protein 1)
- PTDSS2 (phosphatidylserine synthase 2)
- GGT1 (gamma-glutamyltransferase 1)
- PPA2 (inorganic pyrophosphatase 2)
- SEC16A (SEC16 homolog A, endoplasmic reticulum export factor)
- TOLLIP (toll interacting protein)
- CPT1A (carnitine palmitoyltransferase 1A)
- FLNB (filamin B)
- MRPL45 (mitochondrial ribosomal protein L45)
- ALDH6A1 (aldehyde dehydrogenase 6 family member A1)
- ATP2B2 (ATPase plasma membrane Ca2+ transporting 2)
- PIP4K2B (phosphatidylinositol-5-phosphate 4-kinase type 2 beta)
- HSD17B4 (hydroxysteroid 17-beta dehydrogenase 4)
- ABHD11 (abhydrolase domain containing 11)
- HSD17B8 (hydroxysteroid 17-beta dehydrogenase 8)
- TMEM41B (transmembrane protein 41B)
- LAMP1 (lysosome associated membrane protein 1)
- DHRS4 (dehydrogenase/reductase 4)
- ARMCX3 (armadillo repeat containing X-linked 3)
- ARL8B (ARF like GTPase 8B)
- OPA1 (OPA1 mitochondrial dynamin like GTPase)
- GGCX (gamma-glutamyl carboxylase)
- SIGIRR (single Ig and TIR domain containing)
- GOLGB1 (golgin B1)
- CLN5 (CLN5 lysosomal BMP synthase)
- MGP (matrix Gla protein)
- HMGN1 (high mobility group nucleosome binding domain 1)
- USO1 (USO1 vesicle transport factor)
- AIFM1 (apoptosis inducing factor mitochondria associated 1)
- TBC1D13 (TBC1 domain family member 13)
- FABP7 (fatty acid binding protein 7)
- FUNDC2 (FUN14 domain containing 2)

Lower abundance (98):
- ACSL4 (acyl-CoA synthetase long chain family member 4)
- ADAMTS2 (ADAM metallopeptidase with thrombospondin type 1 motif 2)
- AHCYL1 (adenosylhomocysteinase like 1)
- AIDA (axin interactor, dorsalization associated)
- AK6 (adenylate kinase 6)
- AKT2 (AKT serine/threonine kinase 2)
- ANKLE1 (ankyrin repeat and LEM domain containing 1)
- ATL1 (atlastin GTPase 1)
- AVL9 (AVL9 cell migration associated)
- BYSL (bystin like)
- C9orf40 (chromosome 9 open reading frame 40)
- CCDC93 (CCC complex scaffolding subunit CCDC93)
- CD320 (CD320 molecule)
- CD44 (CD44 molecule (IN blood group))
- CHAF1B (chromatin assembly factor 1 subunit B)
- CNOT6L (CCR4-NOT transcription complex subunit 6 like)
- DCUN1D5 (defective in cullin neddylation 1 domain containing 5)
- DDX21 (DExD-box helicase 21)
- DHX37 (DEAH-box helicase 37)
- DHX38 (DEAH-box helicase 38)
- DNTTIP2 (deoxynucleotidyltransferase terminal interacting protein 2)
- EEFSEC (eukaryotic elongation factor, selenocysteine-tRNA specific)
- EIF4G3 (eukaryotic translation initiation factor 4 gamma 3)
- EIF5B (eukaryotic translation initiation factor 5B)
- EMG1 (EMG1 N1-specific pseudouridine methyltransferase)
- ESF1 (ESF1 nucleolar pre-rRNA processing protein)
- FBL (fibrillarin rRNA 2'-O-methyltransferase)
- GGH (gamma-glutamyl hydrolase)
- GIMAP7 (GTPase, IMAP family member 7)
- GLS (glutaminase)
- GRPEL1 (GrpE like 1, mitochondrial)
- HECTD1 (HECT domain E3 ubiquitin protein ligase 1)
- HNRNPD (heterogeneous nuclear ribonucleoprotein D)
- IFIT5 (interferon induced protein with tetratricopeptide repeats 5)
- KCTD5 (potassium channel tetramerization domain containing 5)
- KIF2C (kinesin family member 2C)
- KIN (Kin17 DNA and RNA binding protein)
- LBR (lamin B receptor)
- LDHB (lactate dehydrogenase B)
- LOC101929355
- LOC646626
- LRWD1 (leucine rich repeats and WD repeat domain containing 1)
- LYAR (Ly1 antibody reactive)
- MAP2K1 (mitogen-activated protein kinase kinase 1)
- MAP2K4 (mitogen-activated protein kinase kinase 4)
- MCAT (malonyl-CoA-acyl carrier protein transacylase)
- ME2 (malic enzyme 2)
- MUC16 (mucin 16, cell surface associated)
- NCAPD3 (non-SMC condensin II complex subunit D3)
- NDC80 (NDC80 kinetochore complex component)
- NGDN (neuroguidin)
- NOB1 (NIN1 (RPN12) binding protein 1 homolog)
- NOLC1 (nucleolar and coiled-body phosphoprotein 1)
- NOP14 (NOP14 nucleolar protein)
- NOP58 (NOP58 ribonucleoprotein)
- NUP50 (nucleoporin 50)
- OR4A7P (olfactory receptor family 4 subfamily A member 7 pseudogene)
- PANK4 (pantothenate kinase 4 (inactive))
- PDRG1 (p53 and DNA damage regulated 1)
- PER3 (period circadian regulator 3)
- POLA2 (DNA polymerase alpha 2, accessory subunit)
- POLR1C (RNA polymerase I and III subunit C)
- POLR1D (RNA polymerase I and III subunit D)
- POP4 (POP4 ribonuclease P/MRP subunit)
- PRPSAP1 (phosphoribosyl pyrophosphate synthetase associated protein 1)
- QKI (QKI, KH domain containing RNA binding)
- QPCTL (glutaminyl-peptide cyclotransferase like)
- RABEP2 (rabaptin, RAB GTPase binding effector protein 2)
- RBM15 (RNA binding motif protein 15)
- RBM4B (RNA binding motif protein 4B)
- RRP36 (ribosomal RNA processing 36)
- SF3A1 (splicing factor 3a subunit 1)
- SF3A2 (splicing factor 3a subunit 2)
- SF3A3 (splicing factor 3a subunit 3)
- SF3B1 (splicing factor 3b subunit 1)
- SF3B3 (splicing factor 3b subunit 3)
- SF3B6 (splicing factor 3b subunit 6)
- SLC25A6 (solute carrier family 25 member 6)
- SLX9 (SLX9 ribosome biogenesis factor)
- SMAD4 (SMAD family member 4)
- SNRPA1 (small nuclear ribonucleoprotein polypeptide A')
- SPIRE1 (spire type actin nucleation factor 1)
- SRM (spermidine synthase)
- SRSF11 (serine and arginine rich splicing factor 11)
- TJAP1 (tight junction associated protein 1)
- TMEM97 (transmembrane protein 97)
- TMEM98 (transmembrane protein 98)
- TMUB1 (transmembrane and ubiquitin like domain containing 1)
- TPD52L2 (TPD52 like 2)
- TSPAN14 (tetraspanin 14)
- TTF2 (transcription termination factor 2)
- TXLNA (taxilin alpha)
- TXNL1 (thioredoxin like 1)
- UHRF1 (ubiquitin like with PHD and ring finger domains 1)
- UTP14A (UTP14A small subunit processome component)
- UTP6 (UTP6 small subunit processome component)
- WDR43 (WD repeat domain 43)
- ZC3H7A (zinc finger CCCH-type containing 7A)
